Organism: Homo sapiens
Source: Harmonizome dataset WikiPathways Pathways 2024
Set type: pathway
Association: protein-pathway associations from curated pathways
Measurement: association by literature curation

Genes (15):
AIMP2, CEBPB, EPHB2, GCLC, GCLM, GSTA2, HMOX1, KEAP1, MAF, MAPK8, NFE2L2, NQO1, PIK3CA, PRKCA, SLC7A11

Gene set: Transcriptional activation by NRF2 in response to phytochemicals
Link: https://www.wikipathways.org/pathways/WP3.html
